Organism: Homo sapiens
Source: MSigDB 2026.2.Hs, GO biological process

Members (31):
NSMF, PALM, TACR2, GHRL, BRD1, HPCA, MMP2, MT-CO1, DISC1, AKAP12, BTG2, MSTN, EPO, TRIM63, AVP, SOD2, GRIA1, REST, SLC9A1, ADSS2, NEUROD2, OXT, FZD3, NTRK1, TACR1,
PTEN, HNRNPD, PRICKLE1, KCNJ3, CALR, MYOG

Gene list: GOBP_RESPONSE_TO_ELECTRICAL_STIMULUS
response to electrical stimulus
Exact source: GO:0051602
